microRNA set: GO0004176 atp dependent peptidase activity
Species: Homo sapiens
Database: miEAA, miRWalk GO mature

microRNAs (20):
hsa-let-7b-5p, hsa-miR-1-3p, hsa-miR-1226-3p, hsa-miR-128-3p, hsa-miR-155-5p, hsa-miR-16-5p, hsa-miR-193b-3p, hsa-miR-19b-3p, hsa-miR-20a-3p, hsa-miR-21-5p, hsa-miR-26b-5p, hsa-miR-301a-3p, hsa-miR-30c-2-3p, hsa-miR-320a-3p, hsa-miR-335-5p, hsa-miR-484, hsa-miR-505-5p, hsa-miR-615-3p, hsa-miR-769-5p, hsa-miR-92a-3p
